Organism: Homo sapiens
Source: Enrichr library CellMarker Augmented 2021
Set type: marker genes of a cell type
Resource: http://biocc.hrbmu.edu.cn/CellMarker/

Genes (100):
SPOCK2, RFX3, SHISA6, CHN2, PPP1R16B, ST8SIA3, PPP2R2B, DPP10, JPH4, SDK2, ELAVL4, DMRTC1B, GALNT8, CD200, PELI2, NCAM1, LDLRAD4, TMEM132C, B3GAT1, AUTS2, MYCN, SEZ6L, SLAIN1, LRRC55, NRXN1,
SEMA5B, RASGEF1B, PROM1, NCALD, LAMP5, DCX, GLT1D1, RIC3, NELL2, MCF2L, CXCR4, PPM1L, SATB1, DACH1, PDE6B, RAB3C, BEND5, KCNIP1, BTBD17, KCNA2, RNF175, GRIK3, RIMBP2, CACNA1E, TSPOAP1,
CYFIP2, PTPRN2, ZNF853, DTX1, PDZRN4, LY6H, KLHDC8A, FXYD6, KIF21B, GPRIN3, SH2D3C, CELF2, DNMT3A, GNG2, FGF9, ELMO1, CCND2, DAB1, GAS7, GPM6B, SHD, RTN1, LRRC3B, ATP8A1, ZMAT1,
PAK5, KIT, ST6GALNAC3, PRKCB, SORCS3, RASSF2, YPEL1, LRRN1, KIF5C, TCEAL5, CADPS, MGAT4A, KHDRBS2, ATP1B2, SYT11, LRRC4, KCNH8, ASXL3, JAKMIP2, PTPRO, GFRA2, ADCYAP1R1, CNTN4, DUSP26, KCNA5

Set: Cancer Stem cell:Kidney
